# hsa-miR-24-1*

Organism: Homo sapiens
Source: miRecords validated targets

Validated targets (1):
- SLITRK1 (SLIT and NTRK like family member 1): PMID 16224024
